# autosomal recessive intellectual developmental disorder 65

Organism: Danio rerio
Source: Alliance of Genome Resources disease annotations
Evidence codes: IEA electronic annotation

An autosomal recessive intellectual developmental disorder that has material basis in homozygous or compound heterozygous mutation in the KDM5B gene on chromosome 1q32.

Associated genes (2):
- kdm5ba (lysine demethylase 5Ba): implicated via orthology, IEA based on KDM5B (Hsa)
- kdm5bb (lysine demethylase 5Bb): implicated via orthology, IEA based on KDM5B (Hsa)

Identifier: DOID:0081226
Synonyms: INTELLECTUAL DISABILITY, AUTOSOMAL RECESSIVE 65; KDM5B-related condition; KDM5B-RELATED DISORDERS; Mental Retardation, Autosomal Recessive 65; MRT65
Parent terms: is a autosomal recessive intellectual developmental disorder
